Organism: Drosophila melanogaster
Source: Gene Ontology annotations
Aspect: biological process
Evidence codes: IBA biological aspect of ancestor

Genes annotated directly (1):
- FAM21 (Family with sequence similarity 21): involved in, IBA

GO term: protein localization to endosome
A process in which a protein is transported to, or maintained in, a location within an endosome.
Identifier: GO:0036010
Synonyms: protein localisation in endosome; protein localization in endosome
Parent terms: is a protein localization to organelle
